microRNA set: AUACAAG
Species: Sus scrofa
Database: miEAA, miRBase Seed family mature

microRNAs (1):
- ssc-miR-381-3p
